Organism: Homo sapiens
Source: Rat Genome Database disease ontology annotations
Evidence codes: EXP inferred from experiment; IAGP association of genotype and phenotype

Genes annotated directly (1):
- ACAT2 (acetyl-CoA acetyltransferase 2): EXP from CTD; IAGP from OMIM; IAGP from ClinVar PMID:25741868

Disease: Cytosolic Acetoacetyl-CoA Thiolase Deficiency
Identifier: DOID:9007685
Synonyms: ACAT2D; Acat2 Deficiency; Acetocoenzyme A acetyltransferase 2 deficiency; Acetyl-coa acetyltransferase 2 deficiency
Parent terms: is a lipid metabolism disorder
